Organism: Mus musculus
Source: MouseCyc, ConsensusPathDB

Genes (1):
- Pdss2 (prenyl (solanesyl) diphosphate synthase, subunit 2)

Pathway: nonaprenyl diphosphate biosynthesis I
